Organism: Homo sapiens
Source: Harmonizome dataset CTD Gene-Disease Associations
Set type: disease
Association: gene-disease associations by manual literature curation
Measurement: association by literature curation

Genes (315):
BIRC5, GSTP1, WT1, BMAL1, HSPA5, PRTN3, BCR, IFNA2, CRY1, ALOX5, TERT, PER3, PER2, MAPK14, HMMR, CA9, PRAME, ABL1, CRY2, PER1, BCL2L1, PARP1, CASP8, CDKN1B, TNF,
BAX, CASP3, AKT1, TP53, IL6, BCL2, CRKL, CDK2, CCND3, BAK1, CDK1, CDKN1A, CXCR4, MCL1, PTGS2, DDIT3, CASP7, CDK4, MAPK3, CCNB1, MAPK8, MAPK1, RB1, RAD51, CASP9,
CFLAR, MYC, BAD, CCL2, STAT1, VEGFA, JUN, CEBPB, ABCB1, XIAP, MMP9, MAPK9, NFKBIA, CYCS, PDGFRB, CSF2, BIRC3, IL1B, FAS, MAP2K1, IL2, CXCL8, ABCC1, KIT, RELA,
DIABLO, EGFR, IFNG, CD69, CAT, TGFB1, EGF, CCL3, TNFRSF10B, LYN, ALDH2, CSF1R, NFKB1, STAT3, KPNA2, CCND1, CASP6, ICAM1, MPO, THBS1, IL18, CTNNB1, GDF15, BCL2L11, DKK1,
ITGAM, VIM, TXNIP, FASLG, ALB, HMOX1, CD38, GADD45A, EIF4EBP1, ALDH1A1, CXCL9, GSR, ABCG2, F3, SERPINB2, CCND2, CDH1, TNFSF10, HSPB1, COL1A1, VCAM1, CXCL10, CCNE1, BTG1, ACTA2,
BID, CCNA2, GFI1, AIFM1, COL1A2, CDKN1C, EGR1, ATF3, IRF1, ATF5, CCL5, NGF, GSK3B, HSPA8, CDKN2A, CXCL1, SNAI1, IL4, H2AX, ADM, ABCC3, CHUK, GADD45B, BIRC2, FOS,
RRAS, FYN, NFKBIB, IGF2, COL3A1, BCL2A1, CYP1A1, SGK1, SNCA, CDC42, BRCA2, DUSP2, SP1, KAT2B, PCNA, ID2, SERPINE1, SOD2, PMAIP1, HSF1, HIF1A, FANCD2, HDAC1, RPS6KB1, TPD52L1,
PDGFRA, PRKCD, CITED2, CTSH, PLAU, NQO2, EIF2AK3, CEBPA, SNAI2, KDR, CCL4, DFFA, MTOR, MAPKAPK2, LCK, TNFSF9, MMP2, TJP1, IGFBP5, PPARG, SPARC, S100A9, CYP3A4, H1-2, MKI67,
F2RL1, TIMP1, CDK6, MMP1, TOP2A, BORA, TNFAIP3, TIMP3, PRKCB, CYP1B1, SMAD3, EPO, DUSP4, ANXA2, BBC3, RARA, INPP1, RRM2, KRT8, PRKDC, WEE1, PPP1R15A, GSTM1, IL1RN, BCL6,
LMNB1, BRCA1, PECAM1, IL10, VDR, ACAN, IFNB1, UCP1, EIF4E, MT1X, CAPN2, ALDOC, IGFBP4, IKBKB, EP300, PTGS1, MERTK, XBP1, GATA3, SON, SUMO1, IL1A, TAFA5, BTG2, HMGCS1,
IL6ST, LTBR, ATF4, NFE2L2, PELI1, ATM, CD14, SLC7A5, HCK, CD44, SCPEP1, XRCC6, IL12B, NOS2, CDKN2D, IGF1, CDKN2B, CTSD, SQSTM1, FSCN1, CYP1A2, TGFBR3, HSP90AA1, CXCL12, GHR,
CASP1, ERBB4, IL13, PDX1, NAB2, GPX1, ELAVL1, BECN1, LIF, KLF4, NQO1, TNFRSF1B, CDC6, NOS3, OCLN, MGP, SRGN, ITPR1, NR1H3, RAC2, LGALS1, NAMPT, TP53INP1, ABCA1, EEF2,
NOTCH1, DNAJB1, BCL2L2, TNFRSF1A, SRC, IFITM1, CASP4, SOX17, ATG5, DHFR, JUNB, LMCD1, CD36, PTEN, HSPB2

Gene set: Leukemia, Myelogenous, Chronic, BCR-ABL Positive
Link: http://ctdbase.org/detail.go?type=disease&acc=MESH:D015464
